Organism: Homo sapiens
Source: Harmonizome dataset GO Biological Process Annotations 2023
Set type: biological process
Association: gene-biological process associations from curated gene annotations
Measurement: association by literature curation

Genes (14):
- ATP1A2 (ATPase Na+/K+ transporting subunit alpha 2)
- CACNA1C (calcium voltage-gated channel subunit alpha1 C)
- CACNA1D (calcium voltage-gated channel subunit alpha1 D)
- HCN2 (hyperpolarization activated cyclic nucleotide gated potassium and sodium channel 2)
- HCN4 (hyperpolarization activated cyclic nucleotide gated potassium channel 4)
- KCNH2 (potassium voltage-gated channel subfamily H member 2)
- KCNJ2 (potassium inwardly rectifying channel subfamily J member 2)
- SCN1B (sodium voltage-gated channel beta subunit 1)
- SCN2B (sodium voltage-gated channel beta subunit 2)
- SCN3B (sodium voltage-gated channel beta subunit 3)
- SCN4B (sodium voltage-gated channel beta subunit 4)
- SCN5A (sodium voltage-gated channel alpha subunit 5)
- SLC8A1 (solute carrier family 8 member A1)
- YWHAH (tyrosine 3-monooxygenase/tryptophan 5-monooxygenase activation protein eta)

Gene set: membrane depolarization during action potential
The process in which membrane potential changes in the depolarizing direction from the negative resting potential towards the positive membrane potential that will be the peak of the action potential. (Gene Ontology, GO_0086010)
Link: http://amigo.geneontology.org/amigo/term/GO_0086010
